adult ventral external metathorax
Drosophila melanogaster, FlyBase phenotype annotations (phenotypic class, or the anatomical structure affected)

Entire ventral region of the adult external metathorax, including pleural and sternal integumentary features.

Identifier: FBbt:00004624
Parent terms: is a organ system subdivision; is a ventral ectoderm derivative; part of adult external metathorax
Child terms with annotated genes: metathoracic pleurum (2)

Genes whose perturbation gives this phenotype (1):
- Ubx (Ultrabithorax): Ubx<1> (somatic clone) PMID:6961417

Further genes annotated to more specific terms (1):
- tsh (teashirt)
